# H3K9me3_astrocyte_hg19_1

Organism: Homo sapiens
Source: Harmonizome dataset ENCODE Histone Modification Site Profiles
Set type: histone modification site profile
Association: gene-histone modification site profile associations by modification of histone near gene in cell line
Measurement: histone DNA-binding by ChIP-seq

Genes (1247):
UBE2S, MIR323B, TRIM36, AKNAD1, MRPS14, EIF4E, NLRP5, OR10H3, TMX2-CTNND1, PTOV1, SNORD37, FAT4, ARFIP1, MILR1, LACTB, MIS12, OR2T11, ANKRD13C, BRD1, LINC00588, FZD1, LZTFL1, MIR1284, OR5AS1, GPR50,
CECR7, GUCY2D, FOXO3B, CCDC166, OR52R1, NCMAP, LYRM7, IL10RA, ACTBL2, OR6Q1, MIR5047, H1-6, GLIS1, ARFGAP3, GPR37, CCR7, LOC100507351, MGA, DNM1, LGR5, CYTH4, RAPGEF5, B4GALNT3, CHMP3, ZNF436-AS1,
MYRIP, ZACN, TRIML2, THY1, CDK5R2, ADAP1, PSD2, CDK10, GZMH, GPC2, RPP30, MIR3150B, MIR767, CD1B, NIBAN1, YWHAH, LY86, LOC100130700, CT62, NEURL1B, KCNA3, POTEA, DRD5, CD24, CERS5,
KDM3B, PNLIPRP1, GATM, SP7, NOX5, UTY, TAOK2, LOC401320, TLX1, CARMIL3, ENTHD1, ADAMTS20, VN1R5, UBQLNL, ALDH1A2, OR4X1, CHD2, MSL3B, FRG1BP, KCNA10, PROB1, PEX26, DSC3, FNDC5, HOXC13,
KRTAP4-6, MIR4750, FMC1, LOC100132111, C3P1, BTF3P11, OR2T1, MYF6, PHETA2, CDIN1, LRRC71, SNORD12B, SLC35D3, IFT88, PCDHB18P, MCIDAS, USP9Y, SIX2, LOC375196, DSCR9, KCNB2, PFN3, L1TD1, SHISAL1, MAB21L1,
CBR1, SFSWAP, FLT1, ZNF679, NDUFA13, GIMAP1, LOC100129055, ZNF7, NOTO, S100A10, TLX2, PROKR1, CALY, G6PC1, PCDH8, PKHD1, CLTCL1, TIAL1, PC, PRSS38, ZNF594, AKR1E2, SMCR8, MIR4471, PRAC2,
OR2G2, TRAPPC12, REG4, EWSR1, OR3A1, GREM1, POU4F3, MBIP, ZCCHC7, SPSB2, JRKL, NKX2-2, PCDHA7, FOXR2, SYN2, VANGL2, MEPE, FZD2, ZNF833P, SLC6A18, RIPK3, RBMY1F, RBM11, CIMIP6, CECR3,
HERPUD2, TIMD4, ZNF610, P2RX5-TAX1BP3, MIR31, TMEM185B, NKX6-1, OR2J2, ANKRD26P1, HOXA5, KRTAP7-1, LOC285593, TRIM71, SUCO, ATF4, PRAME, MEI1, OR14C36, TAS1R2, TMEM252, CRYBA4, BICD2, FAM181B, AMN1, BTN1A1,
SRPRB, ACTN2, ZNF280B, RAB4A, OR8U8, C3orf70, OR51M1, SLC45A2, ANKRD13C-DT, UBE2QL1, SMC1B, SCARNA12, ADORA2A-AS1, HDGFL1, SGCE, SCTR, SNORD91A, ZNF135, MIR663A, SPESP1, MIR4738, NKAPL, PRR23C, GOLGA5, SEPHS2,
TGFBR2, TFIP11, PTGR1, ARMC3, SKOR1, NPFFR1, C1QL4, AMBP, ERI3, TRIM44, NPNT, DLX6, PCDHGA12, SCUBE3, NHLH2, PCSK1, PTGDR, OR4C11, CYB561D1, POLE4, GBX2, TTC9, MIR4457, MIR4534, PCP4L1,
CFAP70, RHBDD1, GABRG2, ACTG1, NRBF2, DEFB118, DPP10, SDHAF3, KRTAP10-9, LOC100507205, FUCA2, PLD4, CDX4, ARMH4, ACSM4, PPP2R2C, PARS2, MRFAP1L1, OR8U1, PPARA, LOC285484, PCDHB9, CSNK1A1L, SNRPB2, NPAS4,
TBCK, CMA1, TMEM108, PLAAT5, JAKMIP1, LAYN, PCDHGB3, MLNR, TLR2, MIR3612, MIR548Y, CARTPT, OR56A5, OR1G1, LRAT, PCDHGA11, MIR524, RPA2, YWHAH-AS1, NXPH4, REG1CP, KLHL35, CSF2RA, GJB4, KLK13,
OR6P1, MIS18BP1, SNORD83A, SNX29P2, WDR3, PCDHB8, TMEM225, SHANK3, PCDHGA6, MEOX2, MCOLN2, SEC61A1, PRDM6, GRIN1, TAFA2, PHLDB2, TMEM221, SNORD115-23, KLRC1, MPEG1, RBM44, LOC284798, OR4M1, RFLNA, SPATA31H1,
LOC645949, CST2, MIR3194, ATP8A2, C15orf40, DSE, NLRP10, TRAK1, NOP9, MIR518C, GIMAP6, ZIC5, NGDN, KCNQ1, RGCC, SNORD91B, TACR1, OR51I2, NR1I3, NMBR, PCDHA5, SLC27A2, SLC32A1, TPM1, RGMA,
SHISAL2A, MIR507, SRSF5, MIR510, OR10Q1, ZSCAN29, NAXD, CD14, UPB1, PRDM12, SLC7A14, HTR1D, ZNF331, SP4, OR2G6, CHODL, NKX2-3, TOX2, TASOR, KRTAP27-1, CCT8L2, PCDHA12, ZNF717, EIF5A2, MCL1,
LOC100507391, FRMPD1, MIR3185, GLT6D1, AMIGO1, RNF222, EIPR1, ESYT3, HPVC1, OR51F1, KREMEN1, SALL2, MIR3939, NHLRC1, NUCKS1, DNM3OS, ST14, DLK1, RBM15B, UNK, MIR105-1, WNT10B, KSR1, OR3A2, DLGAP2,
TMEM89, FERMT2, SLC6A4, RACGAP1P1, SSTR1, GRIN3A, LOC100507377, MYO19, PCSK9, MLC1, IL22RA2, RTL5, OR4K5, CYP1A2, LOC100130950, OR10R2, SND1, ATP5MC2, ASIC2, MIR1185-2, HES6, SMCO1, PNMA8B, C1orf87, FZD9,
DIRAS3, MIR4685, UBASH3A, MAFF, IKZF3, MET, SLFN11, OR4C16, SNORD115-25, OR2AT4, GSS, ACAN, KLHL9, LOC285889, SLC18A3, ZNF32, SFRP2, PROM1, CDIP1, DHRS1, OR4A16, OR6T1, SHISA3, CR2, GDAP2,
PGK2, ZNF454, LOC100652768, KRTAP8-1, FOXG1, GIMAP7, MAPDA, DCHS1, APOA5, MAFA, FBLL1, PDZRN4, ZSWIM7, CYP26B1, PLAU, SPINT1, SNX32, CHRDL2, LOC100499194, C17orf100, RNF32-DT, KCNG3, SHISA8, GRP, SCGB1C1,
COL23A1, GNG4, MOXD2P, SIGLEC5, PLK5, LOC100506730, SLC10A4, PGBD5, MIR1260A, TBX22, LY75, REREP3, MED31, LONRF3, GPR12, PRDM2, KRTAP10-10, GNAT2, SNORD116-27, TMED1, TAS1R3, RGS22, ENTPD4, MOV10L1, MYF5,
MAGEE2, KRTAP19-5, TEX22, OR14I1, WNK2, A1BG, SNORA70, BLMH, TXLNGY, CCS, PGBP, BIRC8, SLC30A3, GALC, KDM3A, MIR495, CST13P, PEG3-AS1, ZNF814, HBM, KRTAP6-1, NOL6, ADRA1A, SPACA3, NUP210P1,
LOC100505795, C17orf107, RNF32, H3C1, OR5C1, PRKACG, PDE4B, GFI1B, SCRT1, ZNF512B, REG3G, NLRP13, DDX19B, OR1A1, LOC146481, SPAG6, ZNF835, EIF4E1B, ADCY7, SHE, CEP43, CYP4F35P, ZNF558, ZNF582, HLTF,
PEG10, CLDN16, CSNK2A1, OR4K14, C1RL-AS1, BARX2, AIP, HECA, DNAAF5, MIR543, SOX1, MIR124-2, ZNF667, LUC7L2, TOMM20L, TFG, DDX17, PYGO1, NAPSB, MRGPRX1, RHBDD3, LGI3, C10orf88, PIGZ, CYP4F12,
SNORA71D, GLS2, TACR3, MYO1H, ADCY8, HCN4, RPL31, MIR337, ZNF75A, MIR4277, CRISP2, DLGAP5, MIR23C, MIER2, ANXA2P3, OR10AD1, CTSV, GATA4, TUBB8, MIR431, MPZL3, ZMYND15, ZNF280C, USH1G, TFAP2B,
SNORD83B, ZNF586, RAD51C, RPL10, SEZ6, TARM1, SLC40A1, NEFM, KHSRP, ESRP1, PAQR9, CTDSPL, MGC27382, PTGER2, LOC650226, MIR216A, FMN1, RBPJ, ATOH1, OR6Y1, OR10H4, MAP10, IL9R, ZNF137P, DHX40,
ITGB2, OLIG1, ROCK1P1, KIR2DL1, DCAF4L2, PHF20, OLFM4, MIR1179, SPAM1, MRPS24, GGACT, KRTAP5-9, SLC16A8, ACOT12, FOXA2, PCDHA8, EIF3IP1, SNORD49A, LINC00470, CD7, MIR432, MIR519B, PYDC1, OR2W5, FANK1,
ACTB, TUBA8, LOC441601, TSSK1B, OR10W1, NEFH, ZNF256, LINC00304, ARX, OTOP2, TYMP, SNAI2, TTYH1, AACSP1, GPR87, SATL1, MYH2, OR2A12, RPF1, KLHL40, PICK1, MIR658, MIR570, OR8I2, OPN1SW,
LOC100128714, SPRR1A, SOX30, MIR525, ZNF8, GKN2, AMN, IGFBPL1, XPA, VAMP3, CELF3, KCNH4, PAPLN, PM20D1, ZNF90, OR5J2, FRG2C, SPATA19, SMCP, ISX, CD300A, LILRA1, HAPLN4, TAF7, AJM1,
MAGEB16, OR2M1P, ACTL8, MIR1185-1, CDH11, RPS6KA2, SNCB, YBX3P1, KCNS2, MCOLN3, TIGD7, TASOR2, SNTN, LOC648691, SLC13A5, LINC00102, MIR381, OR10X1, PGBD1, LOC100128164, OR4S1, ZNF84, SNORA70G, RTL1, NMU,
AGGF1, MESTIT1, LOC286083, SFI1, NID1, DEGS2, STK25, ASMT, SYT13, ZSCAN21, METTL8, ANKRD54, OR4C15, LCE3A, PRLH, SLC26A10P, PCDHA2, MIR4480, PRKAR1B, LOC100289511, MIR105-2, LOC440173, CTAGE1, SEC62, BDNF,
PAXX, MIR218-2, B3GALT6, SATB2, ALG6, TNFSF11, ARK2C, SLC6A5, HOXB6, THEM4, RBPMS2, DISP3, MIR504, PABPC4L, FAM241B, VGLL2, ESRRG, ERO1B, ADAM12, NBPF10, OR2V2, CD302, DCHS2, MGAT3, TMPRSS2,
KRTAP13-3, GALR2, YTHDC2, USP43, CNP, FAM174B, TMX2, GIMAP1-GIMAP5, COX7C, TRIM52, EBF2, OR2T10, TLX1NB, ACYP2, MIR1469, KLF15, LCE3E, MIR1247, LOC653486, MIR3663, WNT1, PTCHD3, TOLLIP, PITPNC1, FAAH2,
P2RX2, CCIN, RDH13, CCDC82, MAP7D2, MS4A3, SLC22A25, KBTBD6, ZNF583, LYPD3, DAOA, TACSTD2, TRAM1L1, KBTBD7, OR10K2, GJD2, LCMT2, TANGO2, LPA, SERPINA12, KRTAP10-4, ASB2, PCDHB12, CYP1A1, ZNF614,
ADRA2A, YPEL3, MXRA5, P4HA2, RIBC2, NEUROD1, LY6H, LOC100506384, DORIP1, GIMAP4, ZNF676, ADGRD1, LINC02145, C2CD4D, SMAD6, KRTAP19-3, JAKMIP3, SGSM1, EYA4, LOC100505715, AIMP1, TOX, OR5W2, DESI2, PCDHGB6,
GADD45B, PODXL2, P2RY8, LINC00174, SLC2A9, OR2L13, MYO10, PNOC, ZNF542P, SLFN12, CCDC184, KLK9, MYH7B, ALPL, PCDHB13, KCNC2, TBC1D3, RBMY2FP, NOXRED1, CBY3, UCN, APRG1, OR3A4P, MT1F, ST8SIA6,
OR5P2, MTFP1, OR6F1, MACROD2, ZSCAN12P1, SPRY3, LGI1, OTOP1, C1orf74, LOC401463, OR52B4, MIR3690, SCGB2B2, PCDHGB5, SPATA42, TMED3, OR2M2, OR2F2, SLC6A11, ADRA2C, NRSN2, ABCC12, OR51F2, OR51Q1, CABIN1,
PI4K2B, RYR2, NOS3, SLC10A1, MED19, UQCC2, SNX18, HSPA2, AGBL1, TMEM272, TSPYL5, AFG3L1P, ERMP1, GREB1, POM121L12, GJC3, MTMR1, CENPBD1P, MTERF1, SMTNL2, TOP3A, NDUFA6, EHD2, RBP1, SNORD65,
LOC100507600, SDF4, PDPK1, TSSK6, FGF5, CDC50B, NPAS3, GP1BB, KDF1, RIMS4, OR5D13, FEM1C, RNF185, RD3, ACADM, SNORD116-5, KCND2, EIF2AK4, P2RX5, LINC00052, TEX14, OR13G1, MIR196B, FKBP2, CHEK2P2,
LOC642236, GRHL2, NAP1L6P, PAX9, MIR199A2, HOXD8, TIGD4, SOWAHA, BMF, ZIC2, RANBP17, MESP1, ZNF615, ATXN7L3B, MAN2A1, CLDN23, MIR4645, MIR4281, CASP2, DNAH8, FLJ36000, OR10J3, OXGR1, NT5C1A, GFRA4,
FOLR3, POU4F1, MIR136, OR4X2, TBC1D30, SRXN1, TGFB1I1, ATP12A, ZNF264, GTPBP6, C2CD2, FN3K, SNORD116-26, VWA3B, MIR127, MIR1301, GPR141, CIPC, CD1E, DUSP22, CHGA, MIR526B, TBXT, RASL10A, TRIM4,
MEIOC, BTC, RAMP2, GALNT14, ZNF140, LRFN5, SIRPB2, LINC00323, SNORD50B, SLC15A1, GCC1, ZNF841, NLRC5, SNORD2, RBMY3AP, TNS4, UGT1A6, GUSBP10, OR2T6, C1QTNF2, SNX33, SNORD115-24, TMEM51-AS1, FREM3, SV2B,
GAB4, LINC00261, CBX4, SRY, GSC2, LCN8, PVALB, MIF, NME6, SLC46A2, KLC3, PHB2, GHSR, PROCA1, FABP6, TNK1, PRPH, CFAP157, DIO3, ZNF133, PCDHGA5, MEST, PRR5, PARVA, CSTF2,
GPR101, CPXM1, NTMT2, CWH43, GAS7, MAPKBP1, PCDHB10, MIR3977, MIR521-2, ARPP19, GTF2A1, PRLHR, MIR196A2, ZFP28, LY75-CD302, MYEOV, IL3RA, RNF130, SNORD115-26, C3orf80, SP6, VPS18, LOC645166, PAPOLB, TRIM59,
TSPYL4, CABP5, MSX1, DCAF17, NEUROG2, ZNF229, KLF14, OR4K13, PCDHGB1, SNX16, PCDHB3, PDE9A, ZFR2, MTX3, ZPBP2, HEMGN, KIF2B, ARL5C, FERD3L, AGAP1, GNL3L, ELFN1, GPR25, FLJ45079, CHRNE,
UGCG, EMX2OS, SDE2, C2CD4B, ID2B, GPR39, MIR3150A, MIR3064, OR2Z1, ANKRD30B, MIRLET7BHG, SPRR3, MIR506, BCRP2, CRABP1, PRAC1, IFNA6, INTS14, OR9G9, SGTA, CCDC87, MRGPRE, THOP1, DEFB119, ZAR1,
GASK1A, MIR4675, H1-1, TUBGCP3, ZIC3, CTSG, LOC148696, SLITRK3, STK38L, GRM6, MIR433, BTNL8, MIR4762, FOXD3, CDC27, ATP6V1C2, EIF4A2, LOC100500773, SYPL2, DEFB135, IGFL4, SLC5A1, RAMAC, CCDC177, SYT10,
TBC1D3F, ZFYVE28, FAAH, NFX1, OR9G1, PABPN1, FAM163A, OR1Q1, MIR4729, ATP9B, GJA10, MIR4420, MIR3928, RPS6KC1, MIR3201, CFAP90, OR2L1P, ZNF773, L3MBTL2, FSIP1, EMG1, SUMO3, SNORD115-27, MIR4778, PON3,
IQSEC1, HNF1B, SNORD50A, TRH, OR4D5, SNORA31, UNC13C, EEF2, LOC100131496, ARHGAP39, CARD10, OR1D2, DNLZ, TNNI1, NAT16, LBX1, SNORD116-25, GPR26, FOXI3, L3MBTL4, ZIC1, STAG3, KRTAP21-2, LINC00028, EXOC3L2,
POTEH, ZNF506, KRTAP20-1, MARK2P9, A1BG-AS1, FSCB, CYYR1, ZNF226, SLC30A2, LMTK3, CAPN13, LOC100270746, SPSB4, LINGO1, TNFSF9, OR10K1, PIGW, GJB5, PENK, KL, DLX1, MIR4698, PCDHA9, UBE4A, TSPYL1,
TMPRSS12, ACTA1, FGF6, SNORD12, PCDHB14, LRRC74A, NUP58, EGFL6, NCR2, ADARB2-AS1, LOC401177, DDX3Y, IFT27, LINC03103, ENTREP1, PKDREJ, MCC, CCDC86, ZNF471, ZNF683, OR4C6, SLC66A1LP
